serotonin binding
Mus musculus, Gene Ontology annotations

Binding to serotonin (5-hydroxytryptamine), a monoamine neurotransmitter occurring in the peripheral and central nervous systems, also having hormonal properties.

Identifier: GO:0051378
Synonyms: 5-hydroxytryptamine binding
Parent terms: is a cation binding; is a amine binding; is a heterocyclic compound binding
Aspect: molecular function
Evidence codes: IBA biological aspect of ancestor; IDA direct assay; IEA electronic annotation; ISO sequence orthology; ISS sequence or structural similarity

Genes annotated directly (11):
- Maoa (monoamine oxidase A): enables, ISO
- Htr2c (5-hydroxytryptamine (serotonin) receptor 2C): enables, IEA; ISO; ISO PMID:7582481
- Htr2a (5-hydroxytryptamine (serotonin) receptor 2A): enables, IEA; ISO; ISO PMID:7582481
- Htr1d (5-hydroxytryptamine (serotonin) receptor 1D): enables, IDA PMID:1557407; IEA
- Htr4 (5 hydroxytryptamine (serotonin) receptor 4): enables, IBA
- Slc6a4 (solute carrier family 6 (neurotransmitter transporter, serotonin), member 4): enables, ISS; IBA; IEA; ISO
- Htr1f (5-hydroxytryptamine (serotonin) receptor 1F): enables, IEA; ISS PMID:8380639
- Htr3a (5-hydroxytryptamine (serotonin) receptor 3A): enables, IEA; ISO PMID:7565620
- Htr1a (5-hydroxytryptamine (serotonin) receptor 1A): enables, IBA; ISO
- Htr1b (5-hydroxytryptamine (serotonin) receptor 1B): enables, IDA PMID:17325130; IEA
- Htr2b (5-hydroxytryptamine (serotonin) receptor 2B): enables, IDA PMID:17325130; ISO; IEA; ISO PMID:7582481

Complexes and other annotated entities (1):
- 5-hydroxytryptamine-3A receptor complex: enables, IDA PMID:38177669
